sodium ion homeostasis (GO:0055078)
Mus musculus, miEAA, GO Annotations indirect mature

microRNAs (27):
- mmu-miR-431-5p
- mmu-miR-329-3p
- mmu-miR-301b-3p
- mmu-miR-466o-3p
- mmu-miR-297b-5p
- mmu-miR-136-5p
- mmu-miR-362-5p
- mmu-miR-15a-5p
- mmu-miR-706
- mmu-miR-324-3p
- mmu-miR-362-3p
- mmu-miR-181a-5p
- mmu-miR-664-3p
- mmu-miR-297c-5p
- mmu-miR-677-5p
- mmu-miR-466m-3p
- mmu-miR-1192
- mmu-miR-5116
- mmu-miR-669e-5p
- mmu-miR-568
- mmu-miR-3074-2-3p
- mmu-miR-297a-5p
- mmu-miR-495-3p
- mmu-miR-466i-3p
- mmu-miR-703
- mmu-miR-1933-3p
- mmu-miR-466f-3p
